Vulvovaginitis
Homo sapiens, DisGeNET, all sources

UMLS: C0042998
Class: Disease or Syndrome

Score below 0.1, mostly text-mined (7):
- GAST (gastrin)
- GALNS (galactosamine (N-acetyl)-6-sulfatase)
- PAGR1 (PAXIP1 associated glutamate rich protein 1)
- ABO (ABO, alpha 1-3-N-acetylgalactosaminyltransferase and alpha 1-3-galactosyltransferase)
- AMBP (alpha-1-microglobulin/bikunin precursor)
- HOXD13 (homeobox D13)
- S100A7 (S100 calcium binding protein A7)
